Organism: Homo sapiens
Source: Enrichr library lncHUB lncRNA Co-Expression
Set type: genes whose expression correlates most with the named gene across public RNA-seq samples
Resource: https://amp.pharm.mssm.edu/lnchub/

Genes (100):
AMHR2 AMIGO1 ANKRA2 APH1B ARL1 ARMCX1 ARMCX2 ASB8 ATP6AP1 ATP6AP2 BEX2 BEX3 BEX4 BORCS7 C3orf18 CBX7 CCDC121 CDKL3 CHIC1 CPEB4 CREBL2 CYP11A1 DDX24 DLK1 DYNLL2
EDA EID1 FAM174A FBXL17 GABARAPL2 GIN1 GOLM2 GPRASP2 GRAMD1B HDHD2 HSPA9 ISCU ITFG1 JAZF1 KLHDC8B LAMTOR3 MAP3K15 MCFD2 MGARP MISO1 MOCS2 MRFAP1 MTFR1L MXRA7 NDFIP1
NDUFA5 NDUFC1 NUDT12 OCIAD1 PEBP1 PEG3 PEX12 PRKACA REEP5 RHBDD2 RNF14 RRAGB RTL5 SARAF SCOC SERINC1 SERINC4 SKP1 SLC26A11 SMIM10L2A SMIM10L2B STAR TADA2B TCAF1 TERF2IP
TMED4 TMEM128 TMEM245 TMEM63C TMEM8B TRIM23 TSR2 TTC8 TXNDC15 UBXN6 UMAD1 UPRT USP27X USP30 USP51 ZBED8 ZCWPW2 ZNF132 ZNF275 ZNF287 ZNF415 ZNF441 ZNF540 ZNF630 ZNF75D

Set: USP27X-AS1
